Transcription factor: FAM200B (zinc finger BED-type containing 11)
Species: Homo sapiens
Database: ChEA3 tissue library, retina
Content: genes co-expressed with the factor in samples of this tissue

Co-expressed genes (300):
NFYB, MED4, SNAPC3, CCDC112, UBE2V2, UBE2D1, ZBED5, ZBED8L, DYRK2, RHOBTB1, ZBTB26, MRPS31, AASDHPPT, CETN3, HSF2, CGGBP1, ORMDL1, YAE1, LZTFL1, SMARCAD1, SAMTOR, ZNF22, ANKRA2, ANKRD49, RP4-635E18.9,
GNPDA2, ZNF33B, CASD1, CBX3, OSGEPL1, EFCAB7, SLC25A36, RNF38, CIBAR1, ZCCHC10, SH3YL1, CCNT2, EXOC1, C9orf72, USPL1, NREP, KCTD16, ARB2A, GTF2IP4, TUSC3, H3-3A, EPM2AIP1, CCDC39, PHF10, SUPT20H,
ANAPC4, ZFP62, UBA5, KIAA0408, RPL5P30, CCDC82, MOB4, HNRNPDL, CYP2C8, PNISR, LARP7, METTL14, CCT6A3P, CCDC14, PPIEL, EIF4A2, C8orf44, TTC14, FAM76B, PRKAR2B, BEND7, ZC2HC1A, ZSCAN26, AC024937.6, CLDND1,
ZNF84, RNF146, MAP3K7, IFT80, UBE2K, CRBN, ZDHHC17, CYP2R1, NAA16, CREB1, RP11-168A11.4, TRMT13, CEP15, ELMOD2, MAPK8, GLCCI1, WDR48, CBLB, ING3, C11orf58, SF3B1, RP11-496H1.1, NKAPD1, C14orf39, UBA3,
PRPF39, SREK1IP1, SENP7, NSD3, HNRNPA1L2, ZBED8, CLK1, DMTF1, DYNC1I2, ZKSCAN7, TOP2B, PURG, DYNLT2, SRP9, CNOT7, KMT5B, CEP290, ZNF655, ZSCAN9, MATR3, C2CD5, KLHL7, HMGB1, KIDINS220, DHX36,
CNOT6, COMMD3, RBPJ, OGA, DNALI1, PMS1, RNPC3, SESTD1, TRIM24, EIF3EP1, MYEF2, CCT6A2P, NR2C1, SMARCA5, TCAF1, ZNF117, IKZF5, MAP4K3, RPL22, SPAST, TMEM167A, SPIN1, ZNF197, RCOR3, KLHL23,
MTERF2, AADAT, CXXC4, VASH2, CBR4, ZNF512, THAP2, PRKRA, ARL5B, EPC2, ZNG1B, DCUN1D4, ZRANB2, POU3F2, SRSF11, CCDC34, MICU2, BMI1, TNKS, RFXAP, BEND5, SRPK2, TMEM170B, TIA1, NAALAD2,
VCPKMT, RSRC2, PRP4K, CEP85L, RP4-777O23.3, ZNF25, ZMYM5, DPY19L2, VTA1, LYSMD1, FUBP1, ZNF664, PCDHB15, PCGF3, MBD4, BCLAF1, ZNF214, CDKN2AIP, CDH12P2, IQCB1, U2SURP, TP53INP1, PHOSPHO2, TRIM52, MAP1B,
TMEM169, UHRF2, GTF2I, LSM11, TRMT10A, XPR1, RBM8A, CIRSR, CCNI, ZMYND11, NT5C3A, SLC44A5, DORIP1, RP11-141C7.3, HDAC2, FZD3, RUFY2, LRRCC1, ZNF251, POLB, ZNF502, HNRNPA3, SNRNP27, RP11-562I5.1, PGAP1,
SIRT1, ZNF189, HECTD2, PKIA, GTF2IP1, SLC16A9, CLEC4F, MSANTD3-TMEFF1, TRAPPC11, SVBP, TSTD2, MRPS31P4, BACH2, PBRM1, MED7, TAF11, ACYP1, FAM117B, PKMP3, RP11-213G2.5, SUPT7L, SLC25A27, MEAF6, FNBP1L, TIAL1,
BBIP1, THAP9, ZFP37, EIF4G2, TDG, NAP1L1, MASP2, LRRC40, YEATS4, PPP2R3C, CNOT8, AC011290.5, ZNF322, RP11-155G14.5, GOPC, DCP1A, RCHY1, SCRN3, RBM48, HNRNPLL, CD207, KDM3A, DDHD2, NCBP2, RPS4XP16,
STMN1, RP11-267M23.6, STOX2, STAU2, TRIM71, ZNF300, ARGLU1, RAD21, CREBZF, DARS1, TRAM1L1, GPM6A, HNRNPH3, ZBTB41, TRAPPC13P1, MRPS14, MARCKS, RNF144A, SMAD9, PGM2L1, BBS10, ZNF10, RAMAC, THUMPD2, NEK3
